# ZNF266 (zinc finger protein 266)

Organism: Homo sapiens
Source: ChEA3 tissue library, colon
Content: genes co-expressed with the factor in samples of this tissue

Co-expressed genes (300):
AMY2B, AHSA2P, TTLL3, FAM193B, CSAD, DGKA, CLEC2D, LUC7L, RBM6, EZH1, GSAP, ZNF276, CLK1, ZMAT1, PSD4, PPP1R3E, CCDC88B, MICAL1, CLK2, ARHGEF2, PAN2, PLA2G4B, ACAP1, ITK, FCRL2,
TYK2, MKNK1, ZNF700, CH507-9B2.9, PARP6, VPS39, TAFAZZIN, NSUN5P1, TUBGCP6, ZNF862, AKAP17A, ZNF224, PHYKPL, ZNF671, MAN2C1, ANKRD13A, NADSYN1, NPIPB5, OSGEP, RBM5, DMAP1, GABBR1, CHKB, BTN3A1, SRSF5,
RASAL3, PILRB, PIK3IP1, SLC35E2B, MAU2, CPT1B, EVL, CLK3, NLRC3, SEC31B, HEXD, CXorf65, AP4B1, CCNL2, TBC1D27P, CDK5RAP3, WASH2P, SIDT2, UPK3BL1, ZNF83, HSH2D, VAMP2, BTG1, AKNA, STAT5B,
GOLGA8N, TNK2, JAK3, GOLGA8A, AP1G2, FCRL3, STK38, CRIPAK, TRAF5, ARHGEF1, LPAR6, DENND4B, RP11-231C14.4, ITGAL, N4BP2L1, NFATC2IP, DOCK8, JMJD7-PLA2G4B, LENG8, PTK2B, FCRL1, SEMA4D, NLRC5, ARGLU1, SLC9A8,
PDE7A, CERKL, TRIM52, NPIPA1, WASH6P, ANKRD13D, MAN1C1, PATL2, SLC15A2, NCKAP1L, PAN3, ATG16L2, ARRDC2, PHF1, ARHGAP4, POGZ, KLRB1, ARHGAP15, GPR171, ERCC5, DENND3, MAST3, NLRP1, GAB3, CAPS,
KLRK1, TRBC1, PRKCB, SLC12A9, SEPTIN1, IKZF1, RASGRP2, TESPA1, PLCB2, SHFL, GGA1, TRIM22, MTERF4, GTF2IP20, RCSD1, RAB24, ARHGAP45, CORO7, ECHDC2, NPIPB3, RP11-488L18.4, AGER, GRIPAP1, CD6, VAV1,
YPEL3, LAT, CD40LG, CARD8, BTN3A3, SLAMF6, CLK4, IPCEF1, TBC1D10C, ANAPC4, APBB3, LRCH4, P2RY8, MYO9B, ITFG2, TSPOAP1, RRN3P1, MAP4K1, DOCK2, NPHP3, ZNF44, CDC42SE1, CES4A, NAIP, NIBAN3,
TRBC2, CRIP3, OFD1, PYHIN1, ARHGAP27, GSTM2, MBD6, HCLS1, DEF6, OXER1, STAT2, RIPOR2, BTK, CD37, SASH3, MOB3A, RP13-104F24.3, MAN2A2, TMC8, BLK, CCT6A3P, FAM156B, GOLGA2P5, RGL2, GTF2IRD2B,
CHKB-CPT1B, AGO4, STAT5A, DNAH1, RP11-1094M14.8, INPP5D, SAP25, LCK, DBNL, RXRB, TNFAIP8, PARVG, FBXO9, MTSS1, MSL1, TLR10, STK10, TRAC, ETS1, STAT6, IL11RA, GPR18, DGKD, CD48, SEPTIN6,
USP20, IKZF3, PLXDC1, TMC6, INTS3, HLA-A, BCL11B, DAPK2, WDR59, ANAPC16, CELF2, RP11-2C24.9, CCNDBP1, LMBR1L, RAB4B, PIK3CD, ENGASE, HECA, HVCN1, CLASRP, CARD11, IL4R, PRKD2, MYLIP, PGGHG,
TTC31, DCAF8, PRR14, MRNIP, MPPE1, CIRBP, CC2D1B, KLF2, CARMIL2, PCED1A, LINGO3, RCOR3, FGD2, TFEB, LAT2, ALPK1, FMNL1, NXF1, ARHGEF6, FCMR, EVI2A, MX2, IRF3, TXNIP, PLA2G6,
PLCH2, RAF1, VSIR, MLLT6, MAL, RP4-635E18.9, TRAF3IP3, TPCN1, CD53, C16orf54, YJU2B, CTC-479C5.12, GOLGA8B, RAB37, SP100, LTB, NADK, RSRP1, NSUN5P2, TMEM156, PSTPIP1, ARMH1, RNF44, FNBP1, MS4A1
